# MP_ABNORMAL_MYELIN_SHEATH_MORPHOLOGY

Organism: Mus musculus
Source: MSigDB 2026.2.Mm, Mammalian Phenotype Ontology

any structural anomaly of the insulating envelope that surrounds nerve fibers or axons

Members (70):
Abca2, Afg3l2, Apoe, Atl1, Bace1, Bcas1, Canx, Ccr10, Cd86, Cers2, Cfap276, Clcn2, Cldn11, Cnp, Cntf, Cntnap1, Cyth1, Dhtkd1, Dnm2, Dst, Enpp6, Erbin, Fa2h, Fgd4, Fig4,
Gabbr1, Galc, Gan, Gjb1, Gpm6b, Gt(ROSA)26Sor, Hepacam, Hgs, Hmbs, Hspg2, Htt, Kel, L2hgdh, Lama4, Lepr, Lgi4, Lpin1, Mag, Mbp, Mlc1, Mme, Mpz, mt-Nd6, Ndrg1, Nefm,
Nfe2l2, Nrdc, Pla2g6, Plp1, Pmp22, Ppm1l, Prkd1, Psap, Pycr2, Qki, Sbf2, Scyl1, Septin8, Sh3tc2, Slc12a6, Slc17a5, Tlr4, Tubb4a, Xk, Zfp24

Exact source: MP:0003871
